regulation of tumor necrosis factor-mediated signaling pathway
Rattus norvegicus, Gene Ontology annotations

Any process that modulates the rate or extent of the tumor necrosis factor-mediated signaling pathway. The tumor necrosis factor-mediated signaling pathway is the series of molecular signals generated as a consequence of tumor necrosis factor binding to a cell surface receptor.

Identifier: GO:0010803
Synonyms: regulation of TNF signaling; regulation of TNF-mediated signaling pathway; regulation of tumor necrosis factor-mediated signalling pathway
Parent terms: is a regulation of cytokine-mediated signaling pathway
Regulates: regulates tumor necrosis factor-mediated signaling pathway
Child terms with annotated genes: negative regulation of tumor necrosis factor-mediated signaling pathway (42); positive regulation of tumor necrosis factor-mediated signaling pathway (16)
Aspect: biological process
Evidence codes: IBA biological aspect of ancestor; IEA electronic annotation; IMP mutant phenotype; ISO sequence orthology; ISS sequence or structural similarity

Genes annotated directly (7):
- Cyld (CYLD lysine 63 deubiquitinase): involved in, ISS; ISO
- Pycard (PYD and CARD domain containing): involved in, IEA; ISO
- Sharpin (SHANK-associated RH domain interactor): involved in, ISS; ISO
- Spata2 (spermatogenesis associated 2): involved in, ISS; IBA; IEA; ISO
- Sphk1 (sphingosine kinase 1): involved in, IMP PMID:28284343; ISS; ISO
- Tmc8 (transmembrane channel-like 8): involved in, IEA; ISO
- Trim27 (tripartite motif-containing 27): involved in, IEA; ISO

Genes annotated directly: involved in, ISO (4):
- Hipk1 (homeodomain interacting protein kinase 1)
- Otulin (OTU deubiquitinase with linear linkage specificity)
- Syk (spleen associated tyrosine kinase)
- Usp7 (ubiquitin specific peptidase 7)

Genes annotated directly: acts upstream of or within, ISO (5):
Ext1 Nkiras1 Nkiras2 Pias3 Tnfrsf1a

Further genes annotated to more specific terms (58):
- H2bc12l1 (H2B clustered histone 12 like 1)
- H2bc18 (H2B clustered histone 18)
- H2bc12 (H2B clustered histone 12)
- H2bc6 (H2B clustered histone 6)
- Dicer1 (dicer 1 ribonuclease III)
- Pias4 (protein inhibitor of activated STAT, 4)
- Mmp8 (matrix metallopeptidase 8)
- Hspa1a (heat shock protein family A (Hsp70) member 1A)
- Laptm5 (lysosomal protein transmembrane 5)
- Ppp2cb (protein phosphatase 2 catalytic subunit beta)
- H2bcl2 (H2B clustered histone like 2)
- Mir125b2 (microRNA 125b-2)
- Traf2 (Tnf receptor-associated factor 2)
- Gas6 (growth arrest specific 6)
- Ccdc3 (coiled-coil domain containing 3)
- H2bcl1 (H2B clustered histone like 1)
- H2bc21 (H2B clustered histone 21)
- Naip6 (NLR family, apoptosis inhibitory protein 6)
- Trim32 (tripartite motif-containing 32)
- Nol3 (nucleolar protein 3)
- F2rl1 (F2R like trypsin receptor 1)
- Adam17 (ADAM metallopeptidase domain 17)
- Mir152 (microRNA 152)
- Tax1bp1 (Tax1 binding protein 1)
- Apoa1 (apolipoprotein A1)
- H2bc8 (H2B clustered histone 8)
- H2bc14 (H2B clustered histone 14)
- Traip (TRAF-interacting protein)
- Mir130a (microRNA 130a)
- Mir125b1 (microRNA 125b-1)
- Ripk1 (receptor interacting serine/threonine kinase 1)
- Hist1h2bq (histone cluster 1 H2B family member Q)
- Anxa4 (annexin A4)
- Peli3 (pellino E3 ubiquitin protein ligase family member 3)
- Hist1h2bo (histone cluster 1 H2B family member O)
- H2bc3 (H2B clustered histone 3)
- Casp4 (caspase 4)
- Xiap (X-linked inhibitor of apoptosis)
- Cldn18 (claudin 18)
- Birc7 (baculoviral IAP repeat-containing 7)
- Nr1h4 (nuclear receptor subfamily 1, group H, member 4)
- Cdk5r1 (cyclin-dependent kinase 5 regulatory subunit 1)
- Nrdc (nardilysin convertase)
- Prkn (parkin RBR E3 ubiquitin protein ligase)
- Tank (TRAF family member-associated NFKB activator)
- Gps2 (G protein pathway suppressor 2)
- Mir27b (microRNA 27b)
- Tnfrsf11b (TNF receptor superfamily member 11B)
- H2bc27 (H2B clustered histone 27)
- Adipoq (adiponectin, C1Q and collagen domain containing)
- Adam10 (ADAM metallopeptidase domain 10)
- Ube2k (ubiquitin-conjugating enzyme E2K)
- Cpne1 (copine 1)
- Tjp2 (tight junction protein 2)
- Ptpn2 (protein tyrosine phosphatase, non-receptor type 2)
- Casp1 (caspase 1)
- Hspa1b (heat shock protein family A (Hsp70) member 1B)
- Rffl (ring finger and FYVE-like domain containing E3 ubiquitin protein ligase)
